Gene list: laminin complex
Species: Homo sapiens
Database: Harmonizome dataset COMPARTMENTS Curated Protein Localization Evidence Scores
Description: A large, extracellular glycoprotein complex composed of three different polypeptide chains, alpha, beta and gamma. Provides an integral part of the structural scaffolding of basement membranes. (Gene Ontology, GO_0043256)
Set type: cellular component
Association: protein-cellular component associations by integrating evidence from manual literature curation
Measurement: association by literature curation

Genes (10):
- LAMB1 (laminin subunit beta 1)
- LAMA1 (laminin subunit alpha 1)
- LAMC1 (laminin subunit gamma 1)
- LAMA5 (laminin subunit alpha 5)
- LAMB2 (laminin subunit beta 2)
- LAMC2 (laminin subunit gamma 2)
- LAMB3 (laminin subunit beta 3)
- LAMA2 (laminin subunit alpha 2)
- LAMA3 (laminin subunit alpha 3)
- LAMA4 (laminin subunit alpha 4)
